Organism: Homo sapiens
Source: DSigDB
Evidence: PubChem bioassay activity

Targets (2):
- ARNT (aryl hydrocarbon receptor nuclear translocator): AC50_uM 90.46 uM
- TACC3 (transforming acidic coiled-coil containing protein 3): AC50_uM 90.46 uM

Compound: 360-97-4
